Gene list: PMC9585487-NIHMS1838959-supplement-4.xlsx-FOXC1-bound downregulated-Table S3 FOXC1 Regulated Genes FOXC1
Species: Homo sapiens
Database: Enrichr library Rummagene transcription factors
Study: PMC9585487
Set type: gene sets mined from supplementary tables of open-access papers
Resource: https://rummagene.com/

Genes (194):
MAP4K4, EPHA7, HIP1, GAP43, AFF2, KANK4, LDLR, MYH10, FRAS1, UBE2H, CXCL12, PYHIN1, RBP1, IL17RD, FZD1, OLFML2A, SCN9A, LOX, ALDH1A2, MAFB, RARB, DEPTOR, RGL1, CRISPLD1, TFPI,
THBS2, GAS1, DAB1, IGFBP3, RAP1BL, RCAN2, MAP2, PAX7, VCAN, SNX9, PLXDC2, SYTL2, ARHGAP28, CNTNAP2, ABLIM1, OLFML2B, GUCY1A2, UBE4B, ATP9A, SULF2, PCDH18, TGFB2, FBXO32, BMF, ATXN1,
TMOD1, PRRX1, RCN1, TSHZ2, PDP1, GPCPD1, PHLDB2, PLCL1, SNAI2, PCP4, FGFR2, DKK2, CEMIP2, B4GALT5, FOXP1, SLC1A3, LEPR, LIPG, PDE5A, ACSL3, LHFPL2, SLC38A1, SLCO4C1, AHR, NRP2,
TMEM181, COL14A1, CTHRC1, TENM2, PBX1, STARD4, EPHA3, HECA, BMP6, SLC2A12, NNMT, CCN2, POPDC3, WIF1, SLIT2, ZNF521, TGFBI, DPYSL3, NREP, DHRS3, VASH2, ROR1, TGM2, ENC1, SCARB2,
DDR2, TNFRSF19, WLS, ID3, KLF13, PPFIBP2, PGM2L1, PTPRG, KIRREL1, KRAS, ARHGAP5, SFRP4, TRIL, ENPP1, OSBPL10, PRKD1, FAM168A, PALLD, HDAC9, NRCAM, TMEM135, SEMA3C, SLC4A4, PKIG, LTBP2,
MTUS1, SKIL, PCDH7, FILIP1L, NEDD9, ERBIN, EBF1, MYLIP, COLEC12, TWIST1, CCKAR, PI15, SESN3, EML4, SKAP2, RERE, SC5D, TBL1XR1, GLI3, SIPA1L2, FOXC1, PLEKHG1, LAMB1, MET, MAP1B,
ILDR2, BTBD3, TMEM106B, IL1R1, AUTS2, HMCN1, ZFP36L1, DCLK1, FLRT2, TAB2, CALD1, PPP2R2B, HERC3, ZNF536, SORT1, TRIM2, SLC44A1, NUCKS1, RNF144A, SNCAIP, TMEM64, SLFN5, TRIB2, MNDA, PEG10,
PJA2, ARL6IP5, ARID5B, HIVEP2, SEMA3A, ARRDC3, RAP1B, SEL1L3, CDH6, TCF12, LIFR, HAS2, PLXNC1, BACH2, ROBO1, LBR, RHOBTB3, ADAMTS1, TXNDC16
